Tryptophan iModulon
Escherichia coli K-12 MG1655, iModulonDB, dataset precise815

Regulator: TrpR or Trp-tRNA or L-tryptophan
Category: Amino Acid Metabolism
Overlap with the known regulon: precision 100%, recall 69%
Method: independent component analysis of an RNA expression compendium
Expression variance explained: 0.26%

Member genes:
- trpA (b1260): tryptophan synthase subunit alpha [Amino acid transport and metabolism]
- trpB (b1261): tryptophan synthase subunit beta [Amino acid transport and metabolism]
- trpC (b1262): fused indole-3-glycerol phosphate synthase/phosphoribosylanthranilate isomerase [Amino acid transport and metabolism]
- trpD (b1263): anthranilate synthase subunit TrpD [Nucleotide transport and metabolism]
- trpE (b1264): anthranilate synthase subunit TrpE [Amino acid transport and metabolism]
- aroH (b1704): 3-deoxy-7-phosphoheptulonate synthase, Trp-sensitive [Amino acid transport and metabolism]
- mtr (b3161): tryptophan:H(+) symporter Mtr [Amino acid transport and metabolism]
- tnaA (b3708): tryptophanase [Amino acid transport and metabolism]
- tnaB (b3709): tryptophan:H(+) symporter TnaB [Amino acid transport and metabolism]
